PMC2742312-1479-7364-3-3-221-S3.PDF-244-FLI1 FLI1
Homo sapiens, Enrichr library Rummagene transcription factors

Study: PMC2742312
Set type: gene sets mined from supplementary tables of open-access papers
Resource: https://rummagene.com/

Genes (18):
ACAD8 ADAMTS8 APLP2 BARX2 ERC1 FLI1 JAM3 KCNJ1 KCNJ5 NFRKB NINJ2 OPCML RAD52 SLC6A12 SLC6A13 SPATA19 THYN1 ZBTB44
